# nuclear-transcribed mRNA catabolic process, nonsense-mediated decay (GO:0000184)

Organism: Homo sapiens
Source: miEAA, GO Annotations indirect mature

microRNAs (547):
hsa-let-7a-5p, hsa-let-7b-5p, hsa-let-7c-5p, hsa-let-7d-5p, hsa-let-7e-5p, hsa-let-7f-5p, hsa-let-7g-5p, hsa-let-7i-5p, hsa-miR-100-5p, hsa-miR-101-5p, hsa-miR-106a-3p, hsa-miR-106a-5p, hsa-miR-106b-3p, hsa-miR-106b-5p, hsa-miR-10a-3p, hsa-miR-1193, hsa-miR-1203, hsa-miR-122-5p, hsa-miR-1226-3p, hsa-miR-1233-5p, hsa-miR-1236-5p, hsa-miR-1249-5p, hsa-miR-1250-3p, hsa-miR-1250-5p, hsa-miR-1251-3p,
hsa-miR-1256, hsa-miR-126-5p, hsa-miR-1262, hsa-miR-1270, hsa-miR-1273h-5p, hsa-miR-1278, hsa-miR-1283, hsa-miR-129-5p, hsa-miR-1293, hsa-miR-1295b-5p, hsa-miR-1296-5p, hsa-miR-1303, hsa-miR-1304-3p, hsa-miR-1307-3p, hsa-miR-130a-3p, hsa-miR-130a-5p, hsa-miR-130b-3p, hsa-miR-130b-5p, hsa-miR-1324, hsa-miR-134-5p, hsa-miR-136-5p, hsa-miR-139-3p, hsa-miR-141-5p, hsa-miR-142-3p, hsa-miR-142-5p,
hsa-miR-143-5p, hsa-miR-144-3p, hsa-miR-1468-3p, hsa-miR-1470, hsa-miR-148b-3p, hsa-miR-149-3p, hsa-miR-149-5p, hsa-miR-150-5p, hsa-miR-155-5p, hsa-miR-1587, hsa-miR-15a-5p, hsa-miR-15b-5p, hsa-miR-16-5p, hsa-miR-17-3p, hsa-miR-17-5p, hsa-miR-181a-5p, hsa-miR-181b-5p, hsa-miR-181c-5p, hsa-miR-181d-5p, hsa-miR-1827, hsa-miR-183-5p, hsa-miR-185-5p, hsa-miR-186-3p, hsa-miR-186-5p, hsa-miR-187-5p,
hsa-miR-188-5p, hsa-miR-18a-3p, hsa-miR-1912-3p, hsa-miR-192-5p, hsa-miR-193a-5p, hsa-miR-193b-3p, hsa-miR-195-5p, hsa-miR-1976, hsa-miR-199a-3p, hsa-miR-199b-3p, hsa-miR-19a-3p, hsa-miR-19b-3p, hsa-miR-200c-5p, hsa-miR-202-3p, hsa-miR-204-5p, hsa-miR-205-3p, hsa-miR-20a-5p, hsa-miR-20b-5p, hsa-miR-21-5p, hsa-miR-211-5p, hsa-miR-2114-5p, hsa-miR-212-5p, hsa-miR-215-5p, hsa-miR-217-5p, hsa-miR-218-5p,
hsa-miR-219a-2-3p, hsa-miR-219b-3p, hsa-miR-221-3p, hsa-miR-222-3p, hsa-miR-222-5p, hsa-miR-2276-3p, hsa-miR-2277-3p, hsa-miR-2392, hsa-miR-23a-3p, hsa-miR-23b-3p, hsa-miR-23c, hsa-miR-24-3p, hsa-miR-26a-5p, hsa-miR-26b-5p, hsa-miR-27a-3p, hsa-miR-27a-5p, hsa-miR-27b-3p, hsa-miR-28-5p, hsa-miR-29a-3p, hsa-miR-301a-3p, hsa-miR-301b-3p, hsa-miR-302a-3p, hsa-miR-302a-5p, hsa-miR-302b-3p, hsa-miR-302c-3p,
hsa-miR-302d-3p, hsa-miR-302e, hsa-miR-302f, hsa-miR-30b-3p, hsa-miR-30c-1-3p, hsa-miR-30c-2-3p, hsa-miR-30c-5p, hsa-miR-31-3p, hsa-miR-31-5p, hsa-miR-3115, hsa-miR-3118, hsa-miR-3125, hsa-miR-3129-5p, hsa-miR-3130-5p, hsa-miR-3135b, hsa-miR-3136-5p, hsa-miR-3139, hsa-miR-3146, hsa-miR-3147, hsa-miR-3148, hsa-miR-3150a-5p, hsa-miR-3150b-3p, hsa-miR-3150b-5p, hsa-miR-3151-3p, hsa-miR-3153,
hsa-miR-3160-3p, hsa-miR-3163, hsa-miR-3169, hsa-miR-3183, hsa-miR-3184-3p, hsa-miR-3189-3p, hsa-miR-32-5p, hsa-miR-3201, hsa-miR-320b, hsa-miR-324-3p, hsa-miR-329-3p, hsa-miR-330-3p, hsa-miR-331-3p, hsa-miR-335-3p, hsa-miR-335-5p, hsa-miR-338-5p, hsa-miR-340-5p, hsa-miR-342-5p, hsa-miR-34a-5p, hsa-miR-34c-5p, hsa-miR-3606-3p, hsa-miR-3609, hsa-miR-361-5p, hsa-miR-3612, hsa-miR-3614-5p,
hsa-miR-362-3p, hsa-miR-3620-5p, hsa-miR-3622b-5p, hsa-miR-363-5p, hsa-miR-3652, hsa-miR-3660, hsa-miR-3662, hsa-miR-3664-5p, hsa-miR-3666, hsa-miR-3667-3p, hsa-miR-3672, hsa-miR-3674, hsa-miR-3677-5p, hsa-miR-3680-5p, hsa-miR-3689a-3p, hsa-miR-3689b-3p, hsa-miR-3689c, hsa-miR-371b-5p, hsa-miR-372-3p, hsa-miR-373-3p, hsa-miR-373-5p, hsa-miR-374b-3p, hsa-miR-374c-3p, hsa-miR-378a-3p, hsa-miR-383-3p,
hsa-miR-3916, hsa-miR-3929, hsa-miR-3941, hsa-miR-3976, hsa-miR-423-3p, hsa-miR-423-5p, hsa-miR-424-5p, hsa-miR-425-5p, hsa-miR-4267, hsa-miR-4268, hsa-miR-4275, hsa-miR-4282, hsa-miR-4284, hsa-miR-4287, hsa-miR-4290, hsa-miR-4295, hsa-miR-4302, hsa-miR-4307, hsa-miR-431-5p, hsa-miR-4311, hsa-miR-4326, hsa-miR-4418, hsa-miR-4422, hsa-miR-4423-5p, hsa-miR-4425,
hsa-miR-4426, hsa-miR-4430, hsa-miR-4436b-3p, hsa-miR-4439, hsa-miR-4454, hsa-miR-4458, hsa-miR-4469, hsa-miR-4478, hsa-miR-4482-5p, hsa-miR-4483, hsa-miR-4485-5p, hsa-miR-4487, hsa-miR-449a, hsa-miR-449b-3p, hsa-miR-449b-5p, hsa-miR-4500, hsa-miR-4513, hsa-miR-4519, hsa-miR-452-3p, hsa-miR-4524a-3p, hsa-miR-4524a-5p, hsa-miR-4524b-5p, hsa-miR-4526, hsa-miR-4531, hsa-miR-454-3p,
hsa-miR-4632-5p, hsa-miR-4635, hsa-miR-4638-5p, hsa-miR-4645-3p, hsa-miR-4647, hsa-miR-4649-3p, hsa-miR-4649-5p, hsa-miR-4659a-3p, hsa-miR-4659b-3p, hsa-miR-466, hsa-miR-4662a-3p, hsa-miR-4662b, hsa-miR-4666a-3p, hsa-miR-4667-3p, hsa-miR-4668-5p, hsa-miR-4671-3p, hsa-miR-4672, hsa-miR-4674, hsa-miR-4676-5p, hsa-miR-4679, hsa-miR-4685-3p, hsa-miR-4685-5p, hsa-miR-4687-3p, hsa-miR-4689, hsa-miR-4691-3p,
hsa-miR-4701-3p, hsa-miR-4709-5p, hsa-miR-4714-5p, hsa-miR-4719, hsa-miR-4723-3p, hsa-miR-4728-5p, hsa-miR-4731-5p, hsa-miR-4732-5p, hsa-miR-4740-5p, hsa-miR-4762-5p, hsa-miR-4781-3p, hsa-miR-4784, hsa-miR-4786-5p, hsa-miR-4791, hsa-miR-4795-3p, hsa-miR-4802-5p, hsa-miR-483-3p, hsa-miR-483-5p, hsa-miR-484, hsa-miR-485-5p, hsa-miR-488-3p, hsa-miR-489-3p, hsa-miR-493-3p, hsa-miR-497-5p, hsa-miR-502-5p,
hsa-miR-503-5p, hsa-miR-504-3p, hsa-miR-5088-3p, hsa-miR-5089-5p, hsa-miR-509-3-5p, hsa-miR-509-5p, hsa-miR-510-3p, hsa-miR-512-3p, hsa-miR-513a-3p, hsa-miR-513a-5p, hsa-miR-513c-3p, hsa-miR-513c-5p, hsa-miR-514a-5p, hsa-miR-514b-5p, hsa-miR-518a-3p, hsa-miR-518b, hsa-miR-518c-3p, hsa-miR-518d-3p, hsa-miR-518f-3p, hsa-miR-5193, hsa-miR-5197-5p, hsa-miR-519d-3p, hsa-miR-520a-3p, hsa-miR-520b-3p, hsa-miR-520c-3p,
hsa-miR-520d-3p, hsa-miR-520d-5p, hsa-miR-520e-3p, hsa-miR-520g-3p, hsa-miR-520h, hsa-miR-524-5p, hsa-miR-526b-3p, hsa-miR-532-5p, hsa-miR-539-5p, hsa-miR-545-5p, hsa-miR-548a-3p, hsa-miR-548a-5p, hsa-miR-548ab, hsa-miR-548ac, hsa-miR-548ad-5p, hsa-miR-548ae-3p, hsa-miR-548ae-5p, hsa-miR-548ah-3p, hsa-miR-548ah-5p, hsa-miR-548aj-3p, hsa-miR-548aj-5p, hsa-miR-548ak, hsa-miR-548am-3p, hsa-miR-548am-5p, hsa-miR-548ap-5p,
hsa-miR-548aq-3p, hsa-miR-548aq-5p, hsa-miR-548ar-3p, hsa-miR-548ar-5p, hsa-miR-548as-5p, hsa-miR-548au-5p, hsa-miR-548av-3p, hsa-miR-548aw, hsa-miR-548ay-5p, hsa-miR-548az-3p, hsa-miR-548az-5p, hsa-miR-548b-5p, hsa-miR-548bb-3p, hsa-miR-548bb-5p, hsa-miR-548c-3p, hsa-miR-548c-5p, hsa-miR-548d-3p, hsa-miR-548d-5p, hsa-miR-548e-3p, hsa-miR-548f-3p, hsa-miR-548f-5p, hsa-miR-548g-3p, hsa-miR-548g-5p, hsa-miR-548h-3p, hsa-miR-548h-5p,
hsa-miR-548i, hsa-miR-548j-3p, hsa-miR-548j-5p, hsa-miR-548m, hsa-miR-548n, hsa-miR-548o-5p, hsa-miR-548t-5p, hsa-miR-548u, hsa-miR-548v, hsa-miR-548w, hsa-miR-548x-3p, hsa-miR-548x-5p, hsa-miR-548y, hsa-miR-548z, hsa-miR-550a-3p, hsa-miR-550b-3p, hsa-miR-556-3p, hsa-miR-558, hsa-miR-5580-3p, hsa-miR-5582-3p, hsa-miR-5583-3p, hsa-miR-5584-5p, hsa-miR-5588-3p, hsa-miR-5589-5p, hsa-miR-559,
hsa-miR-5590-3p, hsa-miR-5591-3p, hsa-miR-561-3p, hsa-miR-5681a, hsa-miR-5683, hsa-miR-5693, hsa-miR-5696, hsa-miR-5698, hsa-miR-570-3p, hsa-miR-575, hsa-miR-576-3p, hsa-miR-577, hsa-miR-578, hsa-miR-579-3p, hsa-miR-580-3p, hsa-miR-584-3p, hsa-miR-590-3p, hsa-miR-593-5p, hsa-miR-603, hsa-miR-6124, hsa-miR-615-3p, hsa-miR-616-5p, hsa-miR-619-5p, hsa-miR-620, hsa-miR-646,
hsa-miR-647, hsa-miR-648, hsa-miR-6499-3p, hsa-miR-650, hsa-miR-6500-3p, hsa-miR-6501-5p, hsa-miR-6504-3p, hsa-miR-6506-5p, hsa-miR-6512-3p, hsa-miR-6515-5p, hsa-miR-655-5p, hsa-miR-664b-3p, hsa-miR-665, hsa-miR-6720-5p, hsa-miR-6728-3p, hsa-miR-6729-3p, hsa-miR-6729-5p, hsa-miR-6733-5p, hsa-miR-6735-3p, hsa-miR-6735-5p, hsa-miR-6736-3p, hsa-miR-6736-5p, hsa-miR-6739-5p, hsa-miR-6741-3p, hsa-miR-6742-5p,
hsa-miR-6745, hsa-miR-6750-3p, hsa-miR-6756-5p, hsa-miR-6766-5p, hsa-miR-6769b-3p, hsa-miR-6776-5p, hsa-miR-6778-5p, hsa-miR-6779-5p, hsa-miR-6780a-3p, hsa-miR-6780a-5p, hsa-miR-6785-5p, hsa-miR-6788-5p, hsa-miR-6793-3p, hsa-miR-6797-5p, hsa-miR-6799-5p, hsa-miR-6801-5p, hsa-miR-6807-3p, hsa-miR-6807-5p, hsa-miR-6808-5p, hsa-miR-6812-3p, hsa-miR-6817-3p, hsa-miR-6832-5p, hsa-miR-6835-3p, hsa-miR-6837-5p, hsa-miR-6838-5p,
hsa-miR-6842-3p, hsa-miR-6843-3p, hsa-miR-6845-3p, hsa-miR-6847-5p, hsa-miR-6848-3p, hsa-miR-6849-3p, hsa-miR-6854-5p, hsa-miR-6855-3p, hsa-miR-6857-3p, hsa-miR-6858-3p, hsa-miR-6858-5p, hsa-miR-6859-5p, hsa-miR-6864-3p, hsa-miR-6866-3p, hsa-miR-6866-5p, hsa-miR-6867-3p, hsa-miR-6871-5p, hsa-miR-6872-3p, hsa-miR-6873-3p, hsa-miR-6875-3p, hsa-miR-6879-5p, hsa-miR-6881-3p, hsa-miR-6881-5p, hsa-miR-6882-5p, hsa-miR-6883-5p,
hsa-miR-6884-5p, hsa-miR-6888-5p, hsa-miR-6890-3p, hsa-miR-6893-5p, hsa-miR-6894-3p, hsa-miR-7-1-3p, hsa-miR-7-2-3p, hsa-miR-708-5p, hsa-miR-7106-5p, hsa-miR-7110-3p, hsa-miR-7111-3p, hsa-miR-7113-3p, hsa-miR-7113-5p, hsa-miR-7151-3p, hsa-miR-7153-3p, hsa-miR-7160-5p, hsa-miR-7161-5p, hsa-miR-7162-3p, hsa-miR-744-3p, hsa-miR-744-5p, hsa-miR-765, hsa-miR-766-5p, hsa-miR-769-5p, hsa-miR-7843-5p, hsa-miR-7974,
hsa-miR-7977, hsa-miR-8055, hsa-miR-8070, hsa-miR-8087, hsa-miR-8485, hsa-miR-873-5p, hsa-miR-877-3p, hsa-miR-877-5p, hsa-miR-887-5p, hsa-miR-888-3p, hsa-miR-888-5p, hsa-miR-891a-3p, hsa-miR-9-5p, hsa-miR-92a-2-5p, hsa-miR-92a-3p, hsa-miR-92b-3p, hsa-miR-93-5p, hsa-miR-935, hsa-miR-936, hsa-miR-940, hsa-miR-98-5p, hsa-miR-99b-5p
